Relations of Homo sapiens MLYCD in curated interaction databases, through Pathway Commons

MLYCD interacts with ADCK1 (BioGRID) [PMID 27499296]; CAMKK2 (IntAct/BioGRID) [PMID 32707033]; CCL15 (BioGRID) [PMID 33961781]; CEP135 (IntAct) [PMID 35709258]; CFAP107 (BioGRID) [PMID 33961781]; COQ6 (BioGRID) [PMID 27499296]; DACT2 (BioGRID) [PMID 33961781]; FGF11 (BioGRID) [PMID 33961781]; FYCO1 (IntAct/BioGRID) [PMID 26186194, 28514442, 33961781]; HSCB (IntAct/BioGRID) [PMID 28380382]; IL25 (BioGRID) [PMID 33961781]; KDF1 (BioGRID) [PMID 33961781]; LDAF1 (BioGRID) [PMID 33961781]; NUMA1 (IntAct/BioGRID) [PMID 30021884]; PCDHA10 (IntAct/BioGRID) [PMID 28514442, 33961781]; PCDHA12 (IntAct/BioGRID) [PMID 28514442]; PCDHA3 (IntAct/BioGRID) [PMID 28514442]; PCDHA9 (IntAct/BioGRID) [PMID 28514442, 33961781]; PCDHGA5 (IntAct/BioGRID) [PMID 28514442, 33961781]; PCDHGC5 (BioGRID) [PMID 33961781]; PEX5 (BioGRID) [PMID 20178365]; PLD3 (BioGRID) [PMID 35831314]; PRKN (BioGRID) [PMID 35509820]; RBM5 (IntAct/BioGRID) [PMID 32296183, 33961781]; SIRT4 (IntAct) [PMID 25525879].
MLYCD interacts with SNTG1 (BioGRID) [PMID 33961781]; SNX9 (IntAct/BioGRID) [PMID 28514442]; SOHLH1 (BioGRID) [PMID 33961781]; SPTY2D1 (BioGRID) [PMID 33961781]; TMEM88 (BioGRID) [PMID 33961781]; UBALD1 (IntAct/BioGRID) [PMID 32296183].